Organism: Mus musculus
Source: Gene Ontology annotations
Aspect: biological process
Evidence codes: IDA direct assay; IEA electronic annotation; IMP mutant phenotype; ISO sequence orthology

Genes annotated directly (7):
- Cntnap4 (contactin associated protein-like 4): involved in, IMP PMID:24870235
- Dlg4 (discs large MAGUK scaffold protein 4): involved in, IMP PMID:20952458
- Mc4r (melanocortin 4 receptor): involved in, ISO
- Nmu (neuromedin U): involved in, IDA PMID:15351702; ISO; IEA
- Nrxn1 (neurexin I): acts upstream of, IMP PMID:19822762
- Pmch (pro-melanin-concentrating hormone): involved in, ISO
- Shank3 (SH3 and multiple ankyrin repeat domains 3): involved in, IMP PMID:21423165; IMP PMID:21558424

GO term: regulation of grooming behavior
Any process that modulates the frequency, rate or extent of grooming behavior.
Identifier: GO:2000821
Synonyms: regulation of grooming behaviour
Parent terms: is a regulation of behavior
Regulates: regulates grooming behavior
